rRNA endonuclease activity
Arabidopsis thaliana, Gene Ontology annotations

Catalysis of the reaction: a 28S rRNA containing guanosine-adenosine pair + H2O = an [RNA fragment]-3'-adenosine-3'-phosphate + a 5'-a hydroxy-guanosine-3'-[RNA fragment].

Identifier: GO:0033902
Parent terms: is a RNA endonuclease activity; is a phosphorus-oxygen lyase activity
Aspect: molecular function
Evidence codes: ISS sequence or structural similarity

Genes annotated directly (1):
- AT5G46580 (pentatricopeptide (PPR) repeat-containing protein): enables, ISS PMID:28167782
